Organism: Danio rerio
Source: FishEnrichr library GO Molecular Function 2018
Set type: genes annotated to a Gene Ontology molecular function

Genes (21):
gh1, ncoa3, ctnnb2, smtlb, lepa, ghrh, ncoa2, smtla, adcyap1a, src, lepb, jupa, vip, ncoa6, adcyap1b, pthlha, pthlhb, ctnnb1, ncoa1, vipb, jupb

Gene set: hormone receptor binding (GO:0051427)
